GO term: oligopeptide transport
Species: Nakaseomyces glabratus CBS 138
Database: Gene Ontology annotations
Description: The directed movement of oligopeptides into, out of or within a cell, or between cells, by means of some agent such as a transporter or pore. Oligopeptides are molecules that contain a small number (2 to 20) of amino-acid residues connected by peptide linkages.
Identifier: GO:0006857
Parent terms: is a peptide transport; is a nitrogen compound transport
Child terms with annotated genes: oligopeptide transmembrane transport (2); dipeptide transport (1); tripeptide transport (1)
Aspect: biological process
Evidence codes: IEA electronic annotation

Genes annotated directly (1):
- CAGL0G02453g: acts upstream of or within, IEA

Further genes annotated to more specific terms (1):
- YCF1 (ATP-binding cassette glutathione S-conjugate transporter YCF1)
